Organism: Mus musculus
Source: miEAA, GO Annotations indirect mature

microRNAs (4):
mmu-miR-5135, mmu-miR-362-5p, mmu-miR-297a-5p, mmu-miR-15a-5p

microRNA set: sulfation (GO:0051923)
